Set: U-118-MG
Species: Homo sapiens
Database: Harmonizome dataset Sanger Dependency Map Cancer Cell Line Proteomics
Description: cell line derived from Glioma Tumour (Cell Model Passports, SIDM01193)
Link: https://cellmodelpassports.sanger.ac.uk/passports/SIDM01193
Set type: cell line
Association: gene-cell line associations by differential expression of genes across cell lines
Measurement: protein expression by mass spectrometry

Higher abundance (97):
LDB3, IGFBP5, RNF214, VASN, DAP, ZMIZ1, ACTA1, ZFP91, ACTN3, CYFIP1, TMEM131, COPS7A, ARHGEF40, DTNA, RANGAP1, HAUS8, ASH2L, CKM, CIT, B4GAT1, HECTD1, SH3GL1, METTL1, PTPRK, KIDINS220,
MYO9B, TPM4, CDKAL1, PRKACA, NBAS, CCDC88A, C11orf68, HOOK3, RBM19, CC2D1B, STUB1, ACO1, SERPINB9, SUPT4H1, SERPINB2, MLST8, PET117, MVP, RBM28, SRCAP, DCP1B, DUS2, FRA1D, ERBB2, CTSL,
CWF19L2, ELL, BPGM, FAIM, POLR1B, DYNLT3, MYH4, OTUD4, PAPSS2, LAMB3, EIF6, PANK4, GAK, SH3BGRL3, MIOS, DTD1, RAB33B, RIN1, NAA35, MYL1, SNX15, PPIP5K2, OXR1, BAG1, MBNL1,
KANK2, VPS28, RAB23, PKIG, KIF21A, RNF114, MED15, MYL11, COLEC12, ZWILCH, MUC5B, SYNC, RELA, HOMER3, NFIX, DERA, EML1, PVALB, APPL2, ZNF512, CENPB, KIF23

Lower abundance (98):
ATRN CLCN3 COA6 CSF3 CTR9 DARS2 DCAF13 DCAF8 DHX8 ECH1 EMC6 ERH FILIP1 GPR82 GTF3C5 HMGN1 HNRNPA3 HNRNPU HSF1 HSPD1 IDE IGHVII-60-1 KLF16 LGALS3BP LIPA
LMNB1 LOC105374084 LRPPRC M6PR MARCKSL1 MCEE MED12 MIR513A1 MRPS35 MSTO1 MTCH2 MTHFD2 MYO1B NARS2 NAT10 NDUFA8 NDUFS2 NOC2L NOL10 NOL7 NSL1 NT5DC1 NUP133 NUP188 NUP54
NUP62 OLFM4 PCK2 PDHA1 PDHB PDLIM2 PDS5A PDS5B PMPCB PNO1 PPA2 PPWD1 PRKAG1 PSTPIP2 PTPMT1 QDPR RBM5 RECQL5 RER1 REXO4 RFC3 RPF2 RPP14 SCAMP4 SF3B1
SMU1 SNRPA1 SPG7 STARD9 STRIP1 SV2A TCOF1 TIAL1 TIMCC TIMM10 TIMM8A TMEM11 TRAM1 TRIM16 UBE2G2 UBFD1 UBIAD1 UQCC1 USF1 VAMP7 VPS72 ZFP36L1 ZNF292
